regulation of natural killer cell mediated cytotoxicity
Mus musculus, miEAA, miRPathDB GO Biological process mature

microRNAs (6):
mmu-miR-148a-3p mmu-miR-148b-3p mmu-miR-152-3p mmu-miR-1960 mmu-miR-378a-3p mmu-miR-509-5p
